# arrhythmogenic right ventricular dysplasia

Organism: Homo sapiens
Source: Enrichr library OMIM Expanded
Set type: genes associated with a disease
Resource: http://www.omim.org/downloads

Genes (90):
- ADCY1 (adenylate cyclase 1)
- ADCY2 (adenylate cyclase 2)
- ADCY5 (adenylate cyclase 5)
- ADORA2A (adenosine A2a receptor)
- ADRB2 (adrenoceptor beta 2)
- AHR (aryl hydrocarbon receptor)
- AIP (AHR interacting HSP90 co-chaperone)
- AKAP13 (A-kinase anchoring protein 13)
- APC (APC regulator of Wnt signaling pathway)
- ARHGEF4 (Rho guanine nucleotide exchange factor 4)
- ARNT (aryl hydrocarbon receptor nuclear translocator)
- ARVD4 (arrhythmogenic right ventricular dysplasia 4)
- ARVD6 (arrhythmogenic right ventricular dysplasia 6)
- ARVD7
- AXIN2 (axin 2)
- BUB1 (BUB1 mitotic checkpoint serine/threonine kinase)
- CAV1 (caveolin 1)
- CAV3 (caveolin 3)
- CCND1 (cyclin D1)
- CDK1 (cyclin dependent kinase 1)
- CDX2 (caudal type homeobox 2)
- CEBPA (CCAAT enhancer binding protein alpha)
- CGA (glycoprotein hormones, alpha polypeptide)
- CREB1 (cAMP responsive element binding protein 1)
- CREBBP (CREB binding lysine acetyltransferase)
- CRHR1 (corticotropin releasing hormone receptor 1)
- CSNK2A1 (casein kinase 2 alpha 1)
- CSNK2A2 (casein kinase 2 alpha 2)
- CTBP1 (C-terminal binding protein 1)
- CTNNB1 (catenin beta 1)
- CXCR2 (C-X-C motif chemokine receptor 2)
- DRD1 (dopamine receptor D1)
- DRD2 (dopamine receptor D2)
- DSC2 (desmocollin 2)
- DSG2 (desmoglein 2)
- DSP (desmoplakin)
- EGFR (epidermal growth factor receptor)
- EP300 (EP300 lysine acetyltransferase)
- FOS (Fos proto-oncogene, AP-1 transcription factor subunit)
- FUS (FUS DNA/RNA binding protein)
- GIPC1 (GIPC PDZ domain containing family member 1)
- GNAI2 (G protein subunit alpha i2)
- GNAQ (G protein subunit alpha q)
- GNAS (GNAS complex locus)
- GTF2B (general transcription factor IIB)
- HDAC2 (histone deacetylase 2)
- HMGA2 (high mobility group AT-hook 2)
- HNF1A (HNF1 homeobox A)
- HNF1B (HNF1 homeobox B)
- HNF4A (hepatocyte nuclear factor 4 alpha)
- HSP90AA1 (heat shock protein 90 alpha family class A member 1)
- IGF1R (insulin like growth factor 1 receptor)
- IQGAP1 (IQ motif containing GTPase activating protein 1)
- JAK1 (Janus kinase 1)
- JAK2 (Janus kinase 2)
- JUP (junction plakoglobin)
- KPNA2 (karyopherin subunit alpha 2)
- LHB (luteinizing hormone subunit beta)
- LHCGR (luteinizing hormone/choriogonadotropin receptor)
- MEN1 (menin 1)
- NCOR2 (nuclear receptor corepressor 2)
- NFKB1 (nuclear factor kappa B subunit 1)
- NHERF1 (NHERF family PDZ scaffold protein 1)
- NR2F1 (nuclear receptor subfamily 2 group F member 1)
- OPRD1 (opioid receptor delta 1)
- PIK3R1 (phosphoinositide-3-kinase regulatory subunit 1)
- PKP2 (plakophilin 2)
- PLAG1 (PLAG1 zinc finger)
- POU2F1 (POU class 2 homeobox 1)
- PPARA (peroxisome proliferator activated receptor alpha)
- PPP2CA (protein phosphatase 2 catalytic subunit alpha)
- PRKACA (protein kinase cAMP-activated catalytic subunit alpha)
- PTGIR (prostaglandin I2 receptor)
- PTK2 (protein tyrosine kinase 2)
- PTPN13 (protein tyrosine phosphatase non-receptor type 13)
- PTPRK (protein tyrosine phosphatase receptor type K)
- PTPRU (protein tyrosine phosphatase receptor type U)
- RELA (RELA proto-oncogene, NF-kB subunit)
- RGS18 (regulator of G protein signaling 18)
- RPSA (ribosomal protein SA)
- RYR2 (ryanodine receptor 2)
- SMAD1 (SMAD family member 1)
- STAT3 (signal transducer and activator of transcription 3)
- TFAP2A (transcription factor AP-2 alpha)
- TGFB3 (transforming growth factor beta 3)
- THRA (thyroid hormone receptor alpha)
- TMEM43 (transmembrane protein 43)
- TSHB (thyroid stimulating hormone subunit beta)
- TSHR (thyroid stimulating hormone receptor)
- VIPR1 (vasoactive intestinal peptide receptor 1)
